Organism: Homo sapiens
Source: Harmonizome dataset NURSA Protein Complexes
Set type: protein complex
Association: protein-protein complex associations by identification of protein in complex recovered using IP-MS
Measurement: protein complex by immuno-precipitation followed by mass spectrometry

Genes (79):
ABI1 ACTG1 ACTG2 ADAMTS14 C4B CBFA2T2 CDC5L CENPE CLTC CPSF6 CPSF7 CYFIP1 DCD DNM2 DSG1 DSP EBNA1BP2 EEF1A1 EEF1A2 EEF1G EIF3C EPS8 FBXO30 FLNA GTF2I
GTF2IRD2B HNRNPL HNRNPU HSP90AA1 HSP90AB1 HSPA1B HSPA2 HSPA5 HSPA6 HSPA8 HSPB1 KCNQ3 KNSTRN LMNA LNPK MATR3 MKI67 NCKAP1 NHSL3 NPM1 NUCLEOLIN NUDT21 P4HB PBRM1 PML
POLDIP3 PPP1R14A PPP2R3B RBBP7 RFC2 RFC4 RIF1 RPL4 RPL7 RPL8 RPS3 RUVBL2 RYR2 TOP2A TOP2B TPX2 TRIM7 TUBA1C TUBA3E TUBB TUBB2A TUBB4B TUBB6 USP9X VIM
WASF2 XRCC6 XXYLT1 ZHX2

Gene list: BL7711 (EPS8)
